volume
Homo sapiens, Harmonizome dataset GeneRIF Biological Term Annotations

A volume is a size quality which describes the amount of 3-dimensional space an object occupies.. A 3-D extent quality inhering in a bearer by virtue of the bearer's amount of 3-dimensional space it occupies. (Experimental Factor Ontology, EFO_0001715)

Set type: biological term
Association: gene-biological term associations from literature-supported statements describing functions of genes
Measurement: association by literature curation

Genes (255):
SGCE, SNCA, CHRNA7, SLC4A1, MEIS1, GH1, FTO, HDAC9, ERG, ZFX, HBA1, TSC22D3, OXTR, NPPA, KCNMA1, CHRNA4, ERCC1, ANXA3, DEL22Q11.2, DRD4, DKK4, CLCN2, ATXN2, CTSL, MAPT,
IDH1, ALB, CKB, ING4, KCNJ10, IL3, ITGA2B, TNNT2, PTGS2, JAK2, ACE, TRPM7, SLC38A2, ADORA2A, BDNF, S100B, ADD1, APOE, KCNA5, ADAM15, PCBP1, APOA5, ZNF804A, HTR1A, IL6,
FKBP5, BMP2, ADH1B, MTHFR, MMP3, CD14, GDAP1, VWF, SFTPD, FSHR, B2M, COMT, HDAC6, MTOR, ADAMTS5, MCPH1, TNRC6B, VCAN, TP53, SLC6A3, COMP, AR, ATP2A2, AQP9, HNF1A,
TG, TGFBR2, PRKCA, FGF21, APLN, RPS6KB1, EPHB4, PCK1, CFTR, FGFR3, IFNB1, CACNA1C, MLC1, GRIN2B, ANGPT1, MANF, ATP1B1, MMP9, TNF, SLC6A4, ADH1C, CNR1, NOS2, AQP4, OPA1,
KCNE1, TNNI3, DLGAP2, KCNQ1, ZDHHC8, STMN1, DYRK1A, DNAAF4, TRPV4, ASPNAT, HTT, NPPB, RGS4, KCNK5, DRD3, SOD1, SCNN1A, TAFA2, IL17F, WNK1, CYP1A2, AKT1, FABP3, AGTR1, ADIPOQ,
KCNMB1, C3, FGFR1, TF, DRD2, KLK3, FLT1, KIAA0319, HIF1A, BCHE, SCNN1G, SLC9A1, UFD1, RET, CR1, NRG1, KCNH1, PLA2G7, DCDC2, CHRNA5, KLF1, PRNP, GRM3, PCA3, FGFR2,
ABCA1, TGFB1, CCK, CLEC5A, WNK3, LMNA, EDN1, APP, CRP, DNM3, EEF2K, GSK3B, VEGFA, LRRK2, SLC9A6, GSTM1, S100A1, BEST1, SLC6A15, MAP3K5, MIR137, INS, ALOX5, ADORA2B, PINK1,
GCDH, WWC1, SGK1, NLRP3, SRD5A2, KCNN4, MB, AQP3, AQP2, HTN3, CLU, ASPM, AQP1, ADM, TEK, MCM5, LRRC8A, NRGN, PDX1, SLCO1B3, LSM4, CST3, LEP, OXSR1, LDHA,
CXCL8, VAV3, AGT, AQP8, EPHX1, CD44, CTNND2, GRIN2A, HBA2, CLCN3, SORL1, GP1BA, TTR, WNK2, TRPC1, AQP5, SLC1A2, BCL2, EGFR, FMR1, GSTO1, DISC1, IGF1R, BPIFA1, IGFBP5,
PAFAH2, TRPV1, HP, RPS6, SLC12A1, EGF, NR3C2, KLK1, HLA-B, MUC16, LCN2, APOA1, PDE5A, SOD3, CYP11B2, MAVS, GHRL, PSEN1, ATXN7, SLC4A3, SLC6A1, PRKN, LETM1, GABBR1, HGF,
SLC12A2, PPARG, HTR2A, GRK2, KIF5B
